Carotid Artery Injuries
Rattus norvegicus, Rat Genome Database disease ontology annotations

Damages to the CAROTID ARTERIES caused either by blunt force or penetrating trauma, such as CRANIOCEREBRAL TRAUMA; THORACIC INJURIES; and NECK INJURIES. Damaged carotid arteries can lead to CAROTID ARTERY THROMBOSIS; CAROTID-CAVERNOUS SINUS FISTULA; pseudoaneurysm formation; and INTERNAL CAROTID ARTERY DISSECTION. (From Am J Forensic Med Pathol 1997, 18:251; J Trauma 1994, 37:473)

Identifier: DOID:9006182
Synonyms: Carotid Arteriopathies, Traumatic; Carotid Artery Injury; Carotid Artery Trauma; Carotid False Aneurysm; Carotid False Aneurysms; Carotid Pseudoaneurysm
Parent terms: is a carotid artery disease; is a Cerebrovascular Trauma; is a Arterial Injury
Evidence codes: IDA direct assay; IEP expression pattern; IMP mutant phenotype; ISO sequence orthology

Genes annotated directly (72):
- Igf1 (insulin-like growth factor 1): ISO PMID:12490968
- Nono (non-POU domain containing, octamer-binding): ameliorates, ISO PMID:33626912
- Hdac4 (histone deacetylase 4): IEP PMID:19389706
- Myh9 (myosin, heavy chain 9): IEP PMID:11003588
- Tagln (transgelin): IEP PMID:34694145
- Scgb1a1 (secretoglobin family 1A member 1): IDA PMID:11107082
- Myc (MYC proto-oncogene, bHLH transcription factor): IEP PMID:22546228 | treatment, IDA PMID:23178522; IMP PMID:8113414
- Ppargc1a (PPARG coactivator 1 alpha): IDA PMID:22892143 | treatment, ISO PMID:19553562
- Hp (haptoglobin): IEP PMID:19012726
- Pdgfd (platelet derived growth factor D): IEP PMID:18258854
- Tgfb3 (transforming growth factor, beta 3): IEP PMID:9622270
- Notch1 (notch receptor 1): IEP PMID:11971902
- Pcsk5 (proprotein convertase subtilisin/kexin type 5): IEP PMID:12649739
- Dusp1 (dual specificity phosphatase 1): IEP PMID:9546380
- Mmp2 (matrix metallopeptidase 2): IEP PMID:9327785
- Csf3 (colony stimulating factor 3): IEP PMID:15385271
- Robo1 (roundabout guidance receptor 1): IEP PMID:26841069
- Cflar (CASP8 and FADD-like apoptosis regulator): disease progression, IEP PMID:10623660
- Gp6 (glycoprotein 6): treatment, ISO PMID:18566102
- Ccl2 (C-C motif chemokine ligand 2): treatment, IDA PMID:15353495; ISO PMID:12223446
- Slit2 (slit guidance ligand 2): IEP PMID:26841069
- Klf4 (KLF transcription factor 4): ameliorates, IMP PMID:29127880
- Ptpn1 (protein tyrosine phosphatase, non-receptor type 1): IEP PMID:10807732; IEP PMID:15271661 | exacerbates, IMP PMID:16373608
- Il1rn (interleukin 1 receptor antagonist): ISO PMID:12754378
- Serpine1 (serpin family E member 1): IEP PMID:25617690
- Hey2 (hes-related family bHLH transcription factor with YRPW motif 2): IEP PMID:11971902
- Tfpi2 (tissue factor pathway inhibitor 2): IEP PMID:20537494
- Map3k5 (mitogen-activated protein kinase kinase kinase 5): IEP PMID:14638553
- Ager (advanced glycosylation end product-specific receptor): IMP PMID:21680901
- Notch3 (notch receptor 3): IEP PMID:11971902
- Jag1 (jagged canonical Notch ligand 1): IEP PMID:21330605
- Csf1r (colony stimulating factor 1 receptor): IEP PMID:27135205
- Mmp3 (matrix metallopeptidase 3): IEP PMID:9327785
- Alox12 (arachidonate 12-lipoxygenase, 12S type): IEP PMID:16118253
- Mir223 (microRNA 223): IEP PMID:26065992
- Acvr1 (activin A receptor type 1): IEP PMID:9622270
- Nos3 (nitric oxide synthase 3): treatment, IEP PMID:29207649
- Hey1 (hes-related family bHLH transcription factor with YRPW motif 1): IEP PMID:11971902
- Postn (periostin): IEP PMID:15514205
- Sp1 (Sp1 transcription factor): IEP PMID:18258854
- Icam1 (intercellular adhesion molecule 1): IEP PMID:20368503
- Ccna2 (cyclin A2): IEP PMID:18667424
- Smad3 (SMAD family member 3): treatment, IEP PMID:30066831
- Ccn2 (cellular communication network factor 2): IEP PMID:19570811
- Foxo3 (forkhead box O3): IEP PMID:15662024
- Spon2 (spondin 2): ISO PMID:25751394
- Ptgis (prostaglandin I2 synthase): treatment, IMP PMID:10073980; IMP PMID:10536678; IMP PMID:17303142; 1 more
- Mmp9 (matrix metallopeptidase 9): IEP PMID:9327785
- Itgb3 (integrin subunit beta 3): IEP PMID:17868879; IEP PMID:9622270
- Igf1r (insulin-like growth factor 1 receptor): treatment, IEP PMID:17606126
- Cbl (Cbl proto-oncogene): IEP PMID:18663086
- Itgav (integrin subunit alpha V): IEP PMID:9622270
- Agtr1a (angiotensin II receptor, type 1a): treatment, IEP PMID:9918604
- Serpinf1 (serpin family F member 1): treatment, ISO PMID:17525281
- Notch2 (notch receptor 2): IEP PMID:11971902
- Parp1 (poly (ADP-ribose) polymerase 1): IEP PMID:15044192
- Mir145 (microRNA 145): IEP PMID:19542014
- Rangap1 (RAN GTPase activating protein 1): IEP PMID:24988324
- Il18 (interleukin 18): IEP PMID:19955748; IMP PMID:16864728
- Ptpn11 (protein tyrosine phosphatase, non-receptor type 11): IEP PMID:12117720
- Plat (plasminogen activator, tissue type): IEP PMID:8343497
- Pparg (peroxisome proliferator-activated receptor gamma): treatment, ISO PMID:19339015
- Gc (vitamin D binding protein): IEP PMID:21416056
- Tgfb1 (transforming growth factor, beta 1): IEP PMID:9622270 | treatment, IEP PMID:30066831
- H19 (H19 imprinted maternally expressed transcript): ameliorates, IEP PMID:34487706
- Pcna (proliferating cell nuclear antigen): ISO PMID:25751394
- Acta2 (actin alpha 2, smooth muscle): ISO PMID:25751394
- Tgfbr1 (transforming growth factor, beta receptor 1): IEP PMID:9622270
- Carmn (cardiac mesoderm enhancer-associated non-coding RNA): IEP PMID:34694145
- Mir126b (microRNA 126b): exacerbates, ISO PMID:24584117
- Tgfbr2 (transforming growth factor, beta receptor 2): IEP PMID:9622270
- Heyl (hes-related family bHLH transcription factor with YRPW motif-like): IEP PMID:11971902
